APC2 (Saccharomyces cerevisiae): relations recorded in curated interaction databases

APC2 interacts with CCR4 (BioGRID) [PMID 29158339]; CDC16 (IntAct/BioGRID) [PMID 9469814, 9469815, 10318877, 11805826, 12402045, 12574115 and 12 more]; CDC23 (IntAct/BioGRID) [PMID 9430641, 9469814, 9469815, 11805826, 15060174, 15797379 and 4 more]; CDC26 (IntAct/BioGRID) [PMID 9469814, 15060174, 16554755]; CDC27 (IntAct/BioGRID) [PMID 9469814, 9469815, 11805826, 12609981, 15060174, 16429126 and 3 more]; DMC1 (BioGRID) [PMID 9335591]; NAB2 (BioGRID) [PMID 19840948]; RAD51 (BioGRID) [PMID 9335591].
APC2 is in a complex with CDC16 (IntAct) [PMID 9695848, 14681455, 15678131, 15797379, 16364911, 16896351]; CDC20 (IntAct) [PMID 9695848, 14681455, 15678131, 15797379, 16364911, 16896351]; CDC23 (IntAct) [PMID 9695848, 14681455, 15678131, 15797379, 16364911, 16896351]; CDC26 (IntAct) [PMID 9695848, 14681455, 15678131, 15797379, 16364911, 16896351]; CDC27 (IntAct) [PMID 9695848, 14681455, 15678131, 15797379, 16364911, 16896351]; CDH1 (IntAct) [PMID 9695848, 14681455, 15678131, 15797379, 16364911, 16896351].